positive regulation of trophoblast cell migration (GO:1901165)
Rattus norvegicus, miEAA, GO Annotations indirect mature

microRNAs (4):
- rno-miR-150-5p
- rno-miR-203a-3p
- rno-miR-29a-3p
- rno-miR-29b-3p
